Organism: Homo sapiens
Source: DIANA-TarBase v9

Targets supported by HITS-CLIP (23):
TSNAX, RNF11, TAF2, ZDHHC20, HMGN3, ARID4A, ZNF462, SNX3, NEXMIF, MBNL1, PHF6, MSH2, GLRX3, GNAQ, SNX27, HLF, COG3, ADGRB3, MAPK9, NEUROD6, MFSD8, HECTD1, RAPGEF5

microRNA: hsa-miR-548az-3p
